Term: duodenum
Species: Homo sapiens
Database: TISSUES (Jensen lab), knowledge channel; confidence from 1 to 5
Description: The first part of the small intestine extending from the pylorus to the jejunum.
Identifier: BTO:0000365
Parent terms: part of small intestine
Child terms with annotated genes: duodenal mucosa (1)
Aspect: BrendaTissueOBO

Genes annotated directly: confidence 4, UniProtKB-RC (135):
- CHD8 (chromodomain helicase DNA binding protein 8)
- SLC2A3 (solute carrier family 2 member 3)
- SMR3B (submaxillary gland androgen regulated protein 3B)
- ARB2A (ARB2 cotranscriptional regulator A)
- KIF24 (kinesin family member 24)
- P3H1 (prolyl 3-hydroxylase 1)
- GAA (alpha glucosidase)
- EEF1A2 (eukaryotic translation elongation factor 1 alpha 2)
- BAIAP2 (BAR/IMD domain containing adaptor protein 2)
- RNF121 (ring finger protein 121)
- DNA2 (DNA replication helicase/nuclease 2)
- ZNF507 (zinc finger protein 507)
- NOB1 (NIN1 (RPN12) binding protein 1 homolog)
- CHST15 (carbohydrate sulfotransferase 15)
- BRAF (B-Raf proto-oncogene, serine/threonine kinase)
- COLGALT2 (collagen beta(1-O)galactosyltransferase 2)
- PAQR7 (progestin and adipoQ receptor family member 7)
- BOD1L1 (biorientation of chromosomes in cell division 1 like 1)
- RHEBL1 (RHEB like 1)
- CDC23 (cell division cycle 23)
- PIGO (phosphatidylinositol glycan anchor biosynthesis class O)
- MRPL11 (mitochondrial ribosomal protein L11)
- UVSSA (UV stimulated scaffold protein A)
- HAUS6 (HAUS augmin like complex subunit 6)
- NRF1 (nuclear respiratory factor 1)
- ENDOV (endonuclease V)
- FLVCR1 (FLVCR choline and heme transporter 1)
- EFNA3 (ephrin A3)
- HACD3 (3-hydroxyacyl-CoA dehydratase 3)
- ARHGEF10 (Rho guanine nucleotide exchange factor 10)
- MFSD1 (major facilitator superfamily domain containing 1)
- TMPRSS15 (transmembrane serine protease 15)
- FAM3C (FAM3 metabolism regulating signaling molecule C)
- STT3A (STT3 oligosaccharyltransferase complex catalytic subunit A)
- SMARCC2 (SWI/SNF related BAF chromatin remodeling complex subunit C2)
- ADAT2 (adenosine deaminase tRNA specific 2)
- NRG1 (neuregulin 1)
- IFI27L1 (interferon alpha inducible protein 27 like 1)
- DHRSX (dehydrogenase/reductase X-linked)
- SLC26A6 (solute carrier family 26 member 6)
- DIO3 (iodothyronine deiodinase 3)
- SPG7 (SPG7 matrix AAA peptidase subunit, paraplegin)
- ABCE1 (ATP binding cassette subfamily E member 1)
- OVCA2 (OVCA2 serine hydrolase domain containing)
- USH1C (USH1 protein network component harmonin)
- CUX1 (cut like homeobox 1)
- DHX37 (DEAH-box helicase 37)
- ZNF573 (zinc finger protein 573)
- SLC39A9 (solute carrier family 39 member 9)
- KANSL3 (KAT8 regulatory NSL complex subunit 3)
- ILF3 (interleukin enhancer binding factor 3)
- PITPNM1 (phosphatidylinositol transfer protein membrane associated 1)
- NSUN4 (NOP2/Sun RNA methyltransferase 4)
- LSG1 (large 60S subunit nuclear export GTPase 1)
- TUBA1C (tubulin alpha 1c)
- SETD2 (SET domain containing 2, histone lysine methyltransferase)
- TET3 (tet methylcytosine dioxygenase 3)
- GLUD1 (glutamate dehydrogenase 1)
- ZSCAN9 (zinc finger and SCAN domain containing 9)
- FBXL19 (F-box and leucine rich repeat protein 19)
- SLC71A1 (solute carrier family 71 member 1)
- FAM131A (family with sequence similarity 131 member A)
- CASC3 (CASC3 exon junction complex subunit)
- ANKRD9 (ankyrin repeat domain 9)
- ZUP1 (zinc finger containing ubiquitin peptidase 1)
- RNF32 (ring finger protein 32)
- HOOK3 (hook microtubule tethering protein 3)
- GON4L (gon-4 like)
- HELQ (helicase, POLQ like)
- REXO1 (RNA exonuclease 1 homolog)
- WDFY3 (WD repeat and FYVE domain containing 3)
- MREG (melanoregulin)
- ZNF644 (zinc finger protein 644)
- PDCD7 (programmed cell death 7)
- TMX1 (thioredoxin related transmembrane protein 1)
- ST7L (suppression of tumorigenicity 7 like)
- CBR4 (carbonyl reductase 4)
- TDP2 (tyrosyl-DNA phosphodiesterase 2)
- CCSAP (centriole, cilia and spindle associated protein)
- ERLIN2 (ER lipid raft associated 2)
- NUFIP1 (nuclear FMR1 interacting protein 1)
- ZDHHC7 (zDHHC palmitoyltransferase 7)
- SUGP2 (SURP and G-patch domain containing 2)
- MGA (MAX dimerization protein MGA)
- Q86TU3_HUMAN
- CAB39 (calcium binding protein 39)
- ZNF248 (zinc finger protein 248)
- DUSP3 (dual specificity phosphatase 3)
- GUCA2A (guanylate cyclase activator 2A)
- KIAA1549 (KIAA1549)
- SLC39A3 (solute carrier family 39 member 3)
- TMEM143 (transmembrane protein 143)
- ACD (ACD shelterin complex subunit and telomerase recruitment factor)
- ZFR (zinc finger RNA binding protein)
- MAMDC2 (MAM domain containing 2)
- SLC38A6 (solute carrier family 38 member 6)
- EDC4 (enhancer of mRNA decapping 4)
- MTERF4 (mitochondrial transcription termination factor 4)
- SBF2 (SET binding factor 2)
- DLX2 (distal-less homeobox 2)
- CHCHD1 (coiled-coil-helix-coiled-coil-helix domain containing 1)
- PPP1R37 (protein phosphatase 1 regulatory subunit 37)
- ST7 (suppression of tumorigenicity 7)
- CERS6 (ceramide synthase 6)
- ABT1 (activator of basal transcription 1)
- RRP7A (ribosomal RNA processing 7 homolog A)
- DST (dystonin)
- PHF5A (PHD finger protein 5A)
- ERF (ETS2 repressor factor)
- BMP4 (bone morphogenetic protein 4)
- NELL2 (neural EGFL like 2)
- VPS16 (VPS16 core subunit of CORVET and HOPS complexes)
- ZNF33B (zinc finger protein 33B)
- MYL6 (myosin light chain 6)
- ZCCHC8 (zinc finger CCHC-type containing 8)
- CDK5RAP1 (CDK5RAP1 mitochondrial tRNA methylthiotransferase)
- TBC1D2B (TBC1 domain family member 2B)
- TGFB1 (transforming growth factor beta 1)
- PNPLA6 (patatin like domain 6, lysophospholipase)
- TAF2 (TATA-box binding protein associated factor 2)
- TMEM183A (transmembrane protein 183A)
- KLHL15 (kelch like family member 15)
- MOCS2 (molybdenum cofactor synthesis 2)
- ZDHHC2 (zDHHC palmitoyltransferase 2)
- KERA (keratocan)
- PDSS1 (decaprenyl diphosphate synthase subunit 1)
- GFM1 (G elongation factor mitochondrial 1)
- EPRS1 (glutamyl-prolyl-tRNA synthetase 1)
- RECQL5 (RecQ like helicase 5)
- P4HTM (prolyl 4-hydroxylase, transmembrane)
- IER2 (immediate early response 2)
- GPX3 (glutathione peroxidase 3)
- STX3 (syntaxin 3)
- BRAT1 (BRCA1 associated ATM activator 1)
- NLGN1 (neuroligin 1)
